MAJIN (Homo sapiens): relations recorded in curated interaction databases

MAJIN interacts with COL8A1 (IntAct/BioGRID) [PMID 32296183]; CRYBB3 (IntAct/BioGRID) [PMID 28514442, 33961781]; PLK1 (IntAct/BioGRID) [PMID 28514442]; PRKAB2 (IntAct/BioGRID) [PMID 32296183]; RAF1 (BioGRID) [PMID 36244648]; SNX11 (IntAct/BioGRID) [PMID 32296183]; SYT17 (IntAct/BioGRID) [PMID 32296183]; TERB2 (IntAct/BioGRID) [PMID 32296183]; TRIM69 (IntAct/BioGRID) [PMID 32296183].